Organism: Homo sapiens
Source: Enrichr library Enrichr Users Contributed Lists 2020
Set type: gene lists contributed by users
Resource: https://maayanlab.cloud/Enrichr

Genes (65):
ABCG2 ADAP1 ALCAM ANXA1 ARMCX6 BATF3 BCL6 CACNB3 CCL5 CCR2 CD4 CD81 CHST11 CPM DUSP14 EPHA2 ESM1 FIRRE FMNL3 GZMA GZMK HAVCR2 HIC1 IKZF2 IL10
IL7R INPPL1 ITGA4 ITGA7 ITGAM ITIH5 JCAD JDP2 LRRK1 MT3 MYB MYCL MYCLP1 PLEKHA7 PRDM1 PRR5 RGS16 SDCBP2 SELENON SEMA7A SERPINE2 SH2D1A SLAMF6 SLC43A1 ST8SIA4
TBC1D2 TBC1D4 TEX15 TIGIT TNFRSF8 TRDC TRGC1 TRGC2 TRGV1 TRGV2 TRGV3 TRGV4 TRGV5 TRGV8 UPP1

Set: Upregulated in 5 day CD8 CTLs KO for PTPN2
